Compound: AJ 76
Species: Homo sapiens
Database: DSigDB
Evidence: PubChem bioassay activity

Targets (1):
- CYP2D6 (cytochrome P450 family 2 subfamily D member 6 (gene/pseudogene)): Potency 0.2512 uM
